# positive regulation of metanephric ureteric bud development

Organism: Sus scrofa
Source: Gene Ontology annotations
Aspect: biological process
Evidence codes: ISS sequence or structural similarity

Any process that activates or increases the frequency, rate or extent of metanephric ureteric bud development.

Genes annotated directly (1):
- WT1 (WT1 transcription factor): involved in, ISS

Identifier: GO:2001076
Parent terms: is a positive regulation of developmental process; is a regulation of metanephric ureteric bud development
Regulates: positively regulates metanephric part of ureteric bud development
